Organism: Homo sapiens
Source: Harmonizome dataset HumanCyc Pathways
Set type: pathway
Association: protein-pathway associations from curated pathways
Measurement: association by literature curation

Genes (8):
- ALDH1A2 (aldehyde dehydrogenase 1 family member A2)
- ALDH1A3 (aldehyde dehydrogenase 1 family member A3)
- RBP1 (retinol binding protein 1)
- RBP5 (retinol binding protein 5)
- ALDH1A1 (aldehyde dehydrogenase 1 family member A1)
- RDH16 (retinol dehydrogenase 16)
- RBP4 (retinol binding protein 4)
- SDR16C5 (short chain dehydrogenase/reductase family 16C member 5)

Gene set: retinoate biosynthesis I
Link: http://humancyc.org/HUMAN/NEW-IMAGE?type=PATHWAY&object=PWY-6872
